# 46,XY sex reversal 6

Organism: Xenopus laevis
Source: Alliance of Genome Resources disease annotations
Evidence codes: IEA electronic annotation

A 46 XY sex reversal characterized by an XY karyotype, phenotypically female genitalia and failure to develop secondary sexual characteristics at puberty including menstruation that has material basis in heterozygous mutation in the MAP3K1 gene on chromosome 5q11.2.

Associated genes (2):
- map3k1.L (mitogen-activated protein kinase kinase kinase 1 L homeolog): implicated via orthology, IEA based on MAP3K1 (Hsa)
- map3k1.S (mitogen-activated protein kinase kinase kinase 1 S homeolog): implicated via orthology, IEA based on MAP3K1 (Hsa)

Identifier: DOID:0111769
Synonyms: 46,XY GONADAL DYSGENESIS, PARTIAL OR COMPLETE, MAP3K1-RELATED; 46,XY sex reversal, type 6; MAP3K1-related 46,XY sex reversal, partial or complete; SRXY6
Parent terms: is a autosomal dominant disease; is a 46,XY complete gonadal dysgenesis
